Organism: Macaca mulatta
Source: Gene Ontology annotations
Aspect: biological process
Evidence codes: IBA biological aspect of ancestor; IEA electronic annotation

Genes annotated directly (4):
- VPS54 (VPS54 subunit of GARP complex): involved in, IEA
- GABRB3 (gamma-aminobutyric acid type A receptor subunit beta3): involved in, IBA; IEA
- GABRA1 (gamma-aminobutyric acid type A receptor subunit alpha1): involved in, IEA; IBA
- HAPLN4 (hyaluronan and proteoglycan link protein 4): involved in, IEA

Genes annotated directly: involved in, IBA (17):
GABRA2, GABRA3, GABRA4, GABRA5, GABRA6, GABRB1, GABRB2, GABRD, GABRE, GABRG1, GABRG2, GABRG3, GABRP, GABRQ, GABRR1, GABRR2, GABRR3

Further genes annotated to more specific terms (1):
BEST1

GO term: synaptic transmission, GABAergic
The vesicular release of gamma-aminobutyric acid (GABA). from a presynapse, across a chemical synapse, the subsequent activation of GABA receptors at the postsynapse of a target cell (neuron, muscle, or secretory cell) and the effects of this activation on the postsynaptic membrane potential and ionic composition of the postsynaptic cytosol. This process encompasses both spontaneous and evoked release of neurotransmitter and all parts of synaptic vesicle exocytosis. Evoked transmission starts with the arrival of an action potential at the presynapse.
Identifier: GO:0051932
Synonyms: GABAergic synaptic transmission; synaptic transmission, GABA mediated; synaptic transmission, gamma-aminobutyric acid mediated; synaptic transmission, gamma-aminobutyric acid-ergic
Parent terms: is a chemical synaptic transmission
Child terms with annotated genes: gamma-aminobutyric acid secretion, neurotransmission (1)
